Organism: Caenorhabditis briggsae
Source: WormBase anatomy annotations

Genes expressed here (1):
- Cbr-fog-3 (Protein CBR-FOG-3): WBPaper00004832

Structure: male
Gonochoristic organism that can produce male gametes.
Identifier: WBbt:0007850
Parent terms: is a organism
